Organism: Homo sapiens
Source: miEAA, GO Annotations indirect mature

microRNAs (19):
hsa-miR-23a-3p, hsa-miR-548j-3p, hsa-miR-548ae-3p, hsa-miR-548ah-3p, hsa-miR-548x-3p, hsa-miR-4668-5p, hsa-miR-21-5p, hsa-miR-223-3p, hsa-miR-7844-5p, hsa-let-7c-5p, hsa-miR-548aj-3p, hsa-miR-26b-5p, hsa-miR-499a-3p, hsa-miR-548am-3p, hsa-miR-548aq-3p, hsa-miR-92a-3p, hsa-let-7b-5p, hsa-miR-135b-5p, hsa-miR-214-3p

microRNA set: primary heart field specification (GO:0003138)
